# Koolen de Vries syndrome

Organism: Drosophila melanogaster
Source: Alliance of Genome Resources disease annotations
Evidence codes: IEA electronic annotation

A syndrome that is characterized by developmental delay, intellectual disability, muscle weakness (hypotonia), epilepsy, distinctive facial features and congenital malformations of the heart, urogenital tract and the central nervous system, and has material basis in either a chromosome 17 (17q21.31) microdeletion or a mutation in the KANSL1-gene.

Associated genes (1):
- nsl1 (non-specific lethal 1): implicated via orthology, IEA based on KANSL1 (Hsa), Kansl1 (Mmu) | implicated, CEA (P{NIG.4699R}unspecified) PMID:22544363

Identifier: DOID:0050880
Synonyms: 17q21.31 deletion syndrome; 17q21.31 microdeletion syndrome; chromosome 17q21.31 deletion syndrome; Chromosome 17q21.31 Microdeletion Syndrome; KANSL1-related condition; KANSL1-related intellectual disability syndrome
Parent terms: is a autosomal dominant intellectual developmental disorder; is a chromosomal deletion syndrome; is a Multiple Abnormalities
